Infant, Premature, Diseases
Homo sapiens, Harmonizome dataset HuGE Navigator Gene-Phenotype Associations

Set type: phenotype
Association: gene-phenotype associations by automated GWAS curation
Measurement: genetic association by text-mining

Genes (331):
SERPINA6, TGFB2, TRAF1, DEFB1, ICAM1, TLR6, CYP2E1, IKBKB, CCR5, GART, DHFR, ARVCF, LTF, CCL17, CCL14, CCL7, IL11, NOS1, TLR3, CHIA, IFNA5, IFNG, CXCL13, IFNAR2, FMO1,
CRHR1, PHF11, CYP2C9, CCL5, IL10RB, EPHX1, NOD2, EDN1, ESR1, CXCL3, CD209, TLR10, CCL4, CXCR3, C5, PTGER2, STAT5A, RPAIN, NFKB2, JAK1, PGR, TLR1, IL17RA, EDN2, VEGFA,
APOA5, PTGER1, NCF2, CXCL16, CDH1, BDNF, VDR, CYP2D6, TACR2, IL2, IL2RG, TRAF2, MUC1, DHCR7, CCL15, BPIFA1, SERPINB2, IL1A, IL19, TGFBR2, TLR8, FCER2, TLR4, MTRR, DPP10,
IL18R1, IL10RA, AGTR1, SFTPA1, SLC24A5, TGFBR1, APOA4, PSMB8, ADD1, CASP1, ACE, IL1RN, LDLR, NAT2, IL3, PTPN11, FAS, GABBR2, IRF1, TBX1, IL6, TLR5, HLA-B, IL27, NPSR1,
IL1R1, CYP1A1, CHRNA4, TFAP2B, IRF5, ABCC11, HSD11B1, CCL19, SFTPC, CCL1, HPGD, IL2RA, PTGES, TACR3, MMP9, FADS2, ITGB2, MBL2, ADORA2A, CXCL5, PTGER4, CCR3, ELP1, CD40, CCL28,
HLA-DQB1, FOXP3, ITGA2, IL16, CYP11A1, ALOX5, ABCA1, CHUK, NOS2, LPL, IGF1, ACKR1, TYK2, NOS3, IL15RA, DHCR24, IL18, MS4A2, GATA3, IL2RB, CXCL2, C3, MUC5B, CD28, APOE,
MTR, CHD7, IL12RB2, CETP, IL5, SELL, MUC7, KCNN3, NR3C1, IL12B, SFTPA2, LCAT, CSF3, IL17A, IL4, HSD11B2, DDC, ALDH2, CSF3R, HNMT, IL6R, EP300, MMP1, BIRC3, ITGA2B,
TLR2, TAP2, HLA-DRB1, IL1B, HAVCR2, TGFB1, CD80, CXCL6, F5, CSF2, CYP1A2, APOA1, CCL23, AKR1C3, IL23R, CFH, NQO1, CYP2C19, MUC2, ZEB2, CYP21A2, IL26, IRAK1, HDC, IL7,
FMO3, PTGES2, CCL8, PTGS1, F7, VIP, FOLR1, GP6, IL13RA2, CCL24, SFTPD, PTGS2, IL21, LIPC, IL1R2, ITGB3, CD40LG, IGF2, TNF, TRADD, ADRB2, CXCL14, TBX21, NGFR, PPBP,
IFNA1, PECAM1, FCER1A, IL4R, TLR7, PTGIS, OPRM1, GP1BA, BIRC2, IL22, SHMT1, CTLA4, TAC1, STAT6, MIF, IL12RB1, IFNAR1, CCL2, IL27RA, CCL13, GRIN3A, CXCL1, IL9R, JAK2, IL13RA1,
IFNA14, APOC2, TBX5, IL5RA, CXCL8, CD86, JUN, GNLY, PLA2G4A, TAP1, NFKBIA, HSD3B1, LTA, APOB, GZMB, IL20, GSTT1, CCL26, IL15, CYP17A1, OXT, STAT3, GZMA, IL24, OXTR,
IFNA2, SOCS3, CYSLTR1, HAVCR1, IFNGR2, TNFRSF1B, CCL27, IRAK4, IFNA6, TNFRSF1A, IL10, NNMT, STAT1, PF4, STAT4, TLR9, ADAM33, ARG1, CD14, MUC5AC, CCL11, F2, APOC3, CCL16, IL13,
MUC4, TNFAIP3, F13A1, HMGCR, CYP11B1, MTHFD1, IRF9, FOS, IL9, VCAM1, PTEN, MTHFR, SOCS2, SFTPB, IFNA8, CCL22, CXCL9, IRF3, CCL18, CCL25, SLC19A1, CXCR2, NGF, PTGFR, SCGB1A1,
ADORA1, IFNA13, HSPA8, IL12A, PRF1, HLA-G
